Cell type: Basophil, Bronchial vessel
Species: Homo sapiens
Database: CellMarker 2.0
Cell Ontology: CL:0000767
Papers: A molecular cell atlas of the human lung from single-cell RNA sequencing. Nature 2020 (PMID 33208946)
Tissue: Bronchial vessel
Condition: normal

Marker genes (3):
- CPA3 (carboxypeptidase A3): experiment (PMID 33208946)
- MS4A2 (membrane spanning 4-domains A2): experiment (PMID 33208946)
- TPSAB1 (tryptase alpha/beta 1): experiment (PMID 33208946)
